abnormal inner ear vestibule morphology
Mus musculus (genes given as human orthologs), Harmonizome dataset MPO Gene-Phenotype Associations

any structural anomaly of the cavity between the semicircular canals and the cochlea of the inner ear (Mammalian Phenotype Ontology, MP_0000034)

Link: http://www.informatics.jax.org/searches/Phat.cgi?id=MP:0000034
Set type: phenotype
Association: gene-phenotype associations from phenotyping studies of knockout mice
Measurement: association by various assays depending on phenotype

Genes (65):
- USH1C (USH1 protein network component harmonin)
- GFI1 (growth factor independent 1 transcriptional repressor)
- FGF10 (fibroblast growth factor 10)
- DLX5 (distal-less homeobox 5)
- ATP2B2 (ATPase plasma membrane Ca2+ transporting 2)
- SHH (sonic hedgehog signaling molecule)
- MYO7A (myosin VIIA)
- SIX1 (SIX homeobox 1)
- EYA1 (EYA transcriptional coactivator and phosphatase 1)
- PAX3 (paired box 3)
- USH1G (USH1 protein network component sans)
- PAX2 (paired box 2)
- PHEX (phosphate regulating endopeptidase X-linked)
- ITGA8 (integrin subunit alpha 8)
- ATOH1 (atonal bHLH transcription factor 1)
- TBX1 (T-box transcription factor 1)
- CACNG2 (calcium voltage-gated channel auxiliary subunit gamma 2)
- PCDH15 (protocadherin related 15)
- POU4F3 (POU class 4 homeobox 3)
- OTOG (otogelin)
- SLC26A4 (solute carrier family 26 member 4)
- ESPN (espin)
- SOX2 (SRY-box transcription factor 2)
- TMIE (transmembrane inner ear)
- KCNQ1 (potassium voltage-gated channel subfamily Q member 1)
- KIT (KIT proto-oncogene, receptor tyrosine kinase)
- CDH23 (cadherin related 23)
- FOXI1 (forkhead box I1)
- PTPRQ (protein tyrosine phosphatase receptor type Q)
- ATG5 (autophagy related 5)
- HES5 (hes family bHLH transcription factor 5)
- FGF3 (fibroblast growth factor 3)
- GBX2 (gastrulation brain homeobox 2)
- GRXCR1 (glutaredoxin and cysteine rich domain containing 1)
- CLIC5 (CLIC family member 5)
- VANGL2 (VANGL planar cell polarity protein 2)
- MARVELD2 (MARVEL domain containing 2)
- HES1 (hes family bHLH transcription factor 1)
- HOXA1 (homeobox A1)
- LOC102723475 (potassium voltage-gated channel subfamily E regulatory subunit 1B)
- KCNJ10 (potassium inwardly rectifying channel subfamily J member 10)
- NTRK2 (neurotrophic receptor tyrosine kinase 2)
- LAMA2 (laminin subunit alpha 2)
- GATA3 (GATA binding protein 3)
- S1PR2 (sphingosine-1-phosphate receptor 2)
- ZEB1 (zinc finger E-box binding homeobox 1)
- TBX10 (T-box transcription factor 10)
- SRRM4 (serine/arginine repetitive matrix 4)
- TMC1 (transmembrane channel like 1)
- LMX1A (LIM homeobox transcription factor 1 alpha)
- ATF2 (activating transcription factor 2)
- SLC12A2 (solute carrier family 12 member 2)
- BMP4 (bone morphogenetic protein 4)
- OC90 (otoconin 90)
- AP3D1 (adaptor related protein complex 3 subunit delta 1)
- HMX3 (H6 family homeobox 3)
- MIR96 (microRNA 96)
- NAGLU (N-acetyl-alpha-glucosaminidase)
- MITF (melanocyte inducing transcription factor)
- BDNF (brain derived neurotrophic factor)
- MYO6 (myosin VI)
- OTX1 (orthodenticle homeobox 1)
- TMPRSS3 (transmembrane serine protease 3)
- ATG4B (autophagy related 4B cysteine peptidase)
- HMX2 (H6 family homeobox 2)
